# BRACHYDACTYLY, TYPE A1 (disorder)

Organism: Homo sapiens
Source: DisGeNET, all sources
Class: Disease or Syndrome

Score 0.3 or more (3):
- IHH (Indian hedgehog signaling molecule)
- GDF5 (growth differentiation factor 5)
- BMPR1B (bone morphogenetic protein receptor type 1B)

Score 0.1 to 0.3 (1):
SHH

Score below 0.1, mostly text-mined (4):
BMPR1A GLI1 HIP1 PTCH1

UMLS: C1862151
